Organism: Homo sapiens
Source: miEAA, NPInter mature

microRNAs (7):
- hsa-miR-324-3p
- hsa-miR-200c-3p
- hsa-miR-200b-5p
- hsa-miR-429
- hsa-miR-423-5p
- hsa-miR-19b-1-5p
- hsa-miR-489-3p

microRNA set: TXNDC12
